Relations of Homo sapiens SORCS3 in curated interaction databases, through Pathway Commons

SORCS3 interacts with ATXN1 (IntAct/BioGRID) [PMID 32296183]; HNF4A (BIND) [PMID 14988562]; NGF (IntAct/HPRD) [PMID 15710408]; NGFR (BioGRID) [PMID 35393432]; PLK4 (IntAct/BioGRID) [PMID 24981860]; PYGO2 (IntAct) [PMID 32296183]; RBM33 (BioGRID) [PMID 22939629]; SF1 (BioGRID) [PMID 22939629].